Semliki Forest virus Nonstructural protein nsP3
Homo sapiens, Enrichr library Virus-Host PPI P-HIPSTer 2020

Set type: human proteins that interact, or are predicted to interact, with a virus or viral protein
Resource: http://phipster.org/

Genes (15):
BAG3, YWHAH, G3BP2, SRC, G3BP1, STAT1, GRB2, YWHAZ, AHCY, YWHAG, YWHAE, ARHGEF4, YWHAB, STAT3, YWHAQ
